# positive regulation of vacuole organization (GO:0044090)

Organism: Caenorhabditis elegans
Source: WormEnrichr library Coexpression Predicted GO Biological Process 2018
Set type: genes predicted for the term from their co-expression with genes already linked to it

Genes (136):
aex-3, afd-1, ain-2, apa-2, atg-2, bug-1, cam-1, cbp-1, cdh-4, ced-11, ceh-20, ceh-6, chd-3, che-12, cht-1, ckr-2, cls-3, cnt-2, coh-1, cpna-5, csk-1, daf-1, daf-19, daf-3, dct-1,
dep-1, dgk-1, dlg-1, dpy-27, efn-4, egl-27, egl-30, elks-1, epc-1, epg-7, eya-1, F10E7.9, fmi-1, gcy-22, gcy-8, gei-4, glc-3, glr-1, gpcp-1, gsp-2, hif-1, hmg-1.2, hst-3.2, jac-1, jmjd-3.1,
jnk-1, klc-2, kpc-1, lad-2, ldb-1, let-526, lgl-1, lim-4, lin-14, lin-28, lin-59, lrch-1, lrk-1, lrp-2, lsy-12, M03C11.1, mab-20, madd-2, magi-1, mapk-15, mec-8, mig-10, mtm-3, myrf-2, nca-2,
nhr-25, nsy-1, nurf-1, ogt-1, olrn-1, osm-1, pbrm-1, pha-4, pkn-1, plx-1, plx-2, pmk-2, pmk-3, ptp-3, qui-1, rbc-1, rbf-1, rpm-1, sax-3, sdc-3, ser-3, set-16, slo-1, sma-9, snx-27,
sol-1, sop-2, sor-1, spc-1, sup-37, syd-1, syd-2, syg-1, tam-1, tbc-8, ten-1, toca-1, tol-1, trk-1, unc-10, unc-103, unc-108, unc-14, unc-16, unc-18, unc-2, unc-33, unc-40, unc-41, unc-44,
unc-5, unc-51, unc-70, unc-73, unc-79, unc-80, unc-84, vab-1, zag-1, zfp-1, zoo-1
